microRNA: cfa-miR-8795
Species: Canis lupus familiaris
Database: miRDB v6.0
Method: targets predicted by MirTarget, scored from 50 to 100; a score above 80 is most likely real

Predicted targets, score 80 to 90 (7):
- HS1BP3 (HCLS1 binding protein 3)
- KRT40 (keratin 40)
- MID2 (midline 2)
- PCYT1A (phosphate cytidylyltransferase 1A, choline)
- PIP5K1B (phosphatidylinositol-4-phosphate 5-kinase type 1 beta)
- RAB27B (RAB27B, member RAS oncogene family)
- TENT5A (terminal nucleotidyltransferase 5A)

Predicted targets, score 90 to 100 (6):
- DAPL1 (death associated protein like 1)
- PPIL1 (peptidylprolyl isomerase like 1)
- PRLHR (prolactin releasing hormone receptor)
- ESR1 (estrogen receptor 1)
- ARPC5 (actin related protein 2/3 complex subunit 5)
- SERPINB5 (serpin family B member 5)

Transcript models since retired from RefSeq, score 80 or more (26):
XM_014118122, XM_005637938, XM_005627034, XM_545633, XM_014107121, XM_014108583, XM_014109703, XM_005637937, XM_014107393, XM_014117669, XM_005615385, XM_014118027, XM_005637936, XM_005627035, XM_005615522, XM_014106857, XM_014114137, XM_005637935, XM_014122399, XM_005637939, XM_005627039, XM_003433553, XM_014118028, XM_014117673, XM_005627037,
XM_005637940
